regulation of branching morphogenesis of a nerve
Rattus norvegicus, Gene Ontology annotations

Any process that modulates the frequency, rate or extent of branching morphogenesis of a nerve.

Identifier: GO:2000172
Parent terms: is a regulation of morphogenesis of a branching structure
Regulates: regulates branching morphogenesis of a nerve
Child terms with annotated genes: positive regulation of branching morphogenesis of a nerve (2); negative regulation of branching morphogenesis of a nerve (4)
Aspect: biological process
Evidence codes: IDA direct assay; IEA electronic annotation; ISO sequence orthology

Genes annotated directly (3):
- Rtn4 (reticulon 4): involved in, IDA PMID:20573699; ISO
- Lrrk2 (leucine-rich repeat kinase 2): involved in, IEA; ISO
- Shox2 (SHOX homeobox 2): involved in, ISO

Further genes annotated to more specific terms (6):
- Mecp2 (methyl CpG binding protein 2)
- Hnrnpk (heterogeneous nuclear ribonucleoprotein K)
- Map3k13 (mitogen-activated protein kinase kinase kinase 13)
- Il1b (interleukin 1 beta)
- Cpe (carboxypeptidase E)
- Bcl11a (BCL11 transcription factor A)
